GO term: cortical endoplasmic reticulum
Species: Mus musculus
Database: Gene Ontology annotations
Description: A cortical network of highly dynamic tubules that are juxtaposed to the plasma membrane and undergo ring closure and tubule-branching movements.
Identifier: GO:0032541
Synonyms: cortical ER
Parent terms: is a endoplasmic reticulum tubular network; part of cell cortex
Aspect: cellular component
Evidence codes: IBA biological aspect of ancestor; IEA electronic annotation; ISO sequence orthology; ISS sequence or structural similarity

Genes annotated directly (7):
- Tmem201 (transmembrane protein 201): colocalizes with, ISO
- Stim1 (stromal interaction molecule 1): located in, ISO
- C2cd2l (C2 calcium-dependent domain containing 2-like): located in, ISS; IEA; ISO
- Emd (emerin): colocalizes with, IEA; ISO
- Asph (aspartate-beta-hydroxylase): located in, IEA; ISO
- Osbpl8 (oxysterol binding protein-like 8): located in, ISO
- Stimate (STIM activating enhancer): is active in, IBA | located in, ISS; IEA; ISO
